# intercalated disc

Organism: Homo sapiens
Source: miEAA, miRPathDB GO Cellular component mature

microRNAs (1):
- hsa-miR-218-5p
